Relations of Homo sapiens SPNS2 in curated interaction databases, through Pathway Commons

SPNS2 interacts with AGR2 (BioGRID) [PMID 30575818]; HNRNPH1 (BioGRID) [PMID 26760575].